Organism: Xenopus tropicalis
Source: Alliance of Genome Resources disease annotations
Evidence codes: IEA electronic annotation

Associated genes (2):
- auh (AU RNA binding protein/enoyl-CoA hydratase): implicated via orthology, IEA based on AUH (Hsa), CG8778 (Dme)
- echdc2 (enoyl-CoA hydratase domain containing 2): implicated via orthology, IEA based on CG8778 (Dme)

Disease: 3-methylglutaconic aciduria type 1
A 3-methylglutaconic aciduria that has material basis in homozygous or compound heterozygous mutation in the AUH gene on chromosome 9q22.31.
Identifier: DOID:0110002
Synonyms: 3-methylglutaconic aciduria type I; 3-methylglutaconyl-CoA hydratase deficiency; 3MG-CoA hydratase deficiency; AUH-RELATED DISORDER; MGA1; MGA type I
Parent terms: is a autosomal recessive disease; is a 3-methylglutaconic aciduria
